Gene set: COMPOUND 66 [PMID: 19788238]
Species: Homo sapiens
Database: Harmonizome dataset DGIdb Drug Targets 2026
Link: https://dgidb.org/results?searchType=drug&searchTerms=COMPOUND 66 [PMID: 19788238]
Set type: drug
Association: protein-drug associations by data aggregation and curation
Measurement: association by data aggregation

Genes (11):
- EPHA4 (EPH receptor A4)
- EPHB3 (EPH receptor B3)
- EPHA1 (EPH receptor A1)
- EPHA5 (EPH receptor A5)
- EPHB1 (EPH receptor B1)
- EPHA7 (EPH receptor A7)
- EPHA8 (EPH receptor A8)
- EPHB2 (EPH receptor B2)
- EPHB4 (EPH receptor B4)
- EPHA3 (EPH receptor A3)
- EPHA2 (EPH receptor A2)
